Organism: Drosophila melanogaster
Source: FlyBase gene groups

Members (1):
- CG2200 (uncharacterized protein)

Gene group: S51 serine dipeptidases (S51P)
Identifier: FBgg0001437
Parent terms: subgroup of Serine peptidases (SPEPT)
